Gene list: smooth muscle cell migration
Species: Homo sapiens
Database: Harmonizome dataset GO Biological Process Annotations 2025
Description: The orderly movement of a smooth muscle cell from one site to another, often during the development of a multicellular organism. (Gene Ontology, GO_0014909)
Link: http://amigo.geneontology.org/amigo/term/GO:0014909
Set type: biological process
Association: gene-biological process associations from curated gene annotations
Measurement: association by literature curation

Genes (7):
AAMP, CCN3, DDR1, ITGB3, PARVA, PDGFRB, PLAT
